Set: hsa-miR-1284
Species: Homo sapiens
Database: Harmonizome dataset MiRTarBase microRNA Targets
Description: microRNA 1284. microRNAs (miRNAs) are short (20-24 nt) non-coding RNAs that are involved in post-transcriptional regulation of gene expression in multicellular organisms by affecting both the stability and translation of mRNAs. miRNAs are transcribed by RNA polymerase II as part of capped and polyadenylated primary transcripts (pri-miRNAs) that can be either protein-coding or non-coding. The primary transcript is cleaved by the Drosha ribonuclease III enzyme to produce an approximately 70-nt stem-loop precursor miRNA (pre-miRNA), which is further cleaved by the cytoplasmic Dicer ribonuclease to generate the mature miRNA and antisense miRNA star (miRNA*) products. The mature miRNA is incorporated into a RNA-induced silencing complex (RISC), which recognizes target mRNAs through imperfect base pairing with the miRNA and most commonly results in translational inhibition or destabilization of the target mRNA. The RefSeq represents the predicted microRNA stem-loop. [provided by RefSeq, Sep 2009] (NCBI Entrez Gene Database, 100302112)
Link: http://mirtarbase.mbc.nctu.edu.tw/php/detail.php?mirtid=MIRT035831
Set type: microRNA
Association: target gene-microRNA associations from low-throughput or high-throughput microRNA targeting studies
Measurement: association by data aggregation

Genes (1):
- PRRC2B (proline rich coiled-coil 2B)
